Gene set: BRAIN (part 1 of 3)
Species: Homo sapiens
Database: Enrichr library TISSUES Curated 2025
Set type: genes or proteins expressed in a tissue or cell type
Resource: https://tissues.jensenlab.org/Search

Genes (8452):
AACS, AADAT, AAGAB, AAK1, AAMDC, AAMP, AANAT, AAR2, AARS2, AARSD1, AASDH, AASDHPPT, ABAT, ABCA2, ABCA3, ABCA4, ABCA5, ABCA8, ABCB1, ABCB6, ABCB8, ABCB9, ABCC1, ABCC4, ABCC5,
ABCC8, ABCD1, ABCD2, ABCD3, ABCF3, ABCG1, ABCG2, ABCG4, ABHD1, ABHD12, ABHD13, ABHD14A, ABHD16A, ABHD17A, ABHD17B, ABHD3, ABHD5, ABHD6, ABHD8, ABI1, ABI2, ABL1, ABL2, ABLIM2, ABLIM3,
ABR, ABTB2, ABTB3, ACACA, ACAD10, ACAD8, ACADL, ACADM, ACADVL, ACAP2, ACAP3, ACBD3, ACBD4, ACBD7, ACD, ACE, ACE2, ACER3, ACHE, ACIN1, ACLY, ACO2, ACOT11, ACOT13, ACOT2,
ACOT4, ACOT7, ACOT8, ACOT9, ACOX1, ACP3, ACP5, ACP6, ACP7, ACSBG1, ACSF2, ACSF3, ACSL6, ACSM5, ACSS1, ACTG1, ACTL6A, ACTL6B, ACTL7B, ACTL8, ACTN1, ACTN2, ACTR10, ACTR1A, ACTR1B,
ACTR3, ACTR3B, ACTR5, ACTR6, ACTR8, ACTRT3, ACVR1B, ACVR2A, ACVR2B, ACVRL1, ACY1, ADA, ADA2, ADAD1, ADAD2, ADAM11, ADAM22, ADAM23, ADAM28, ADAMTS1, ADAMTS13, ADAMTS16, ADAMTS18, ADAMTS3, ADAMTS4,
ADAMTS5, ADAMTS6, ADAMTS9, ADAMTSL2, ADAMTSL3, ADAMTSL5, ADAR, ADARB1, ADARB2, ADAT1, ADCK5, ADCY1, ADCY2, ADCY6, ADCY8, ADCY9, ADCYAP1, ADCYAP1R1, ADD1, ADD2, ADGRA1, ADGRA2, ADGRB1, ADGRB2, ADGRB3,
ADGRD1, ADGRF3, ADGRF5, ADGRG1, ADGRL1, ADGRL2, ADGRL3, ADGRV1, ADH1A, ADH1C, ADH7, ADHFE1, ADI1, ADIPOR2, ADM, ADM2, ADNP, ADNP2, ADO, ADORA1, ADORA2A, ADORA2B, ADORA3, ADPGK, ADPRH,
ADRA1A, ADRA1B, ADRA1D, ADRA2C, ADRB2, ADRM1, ADSL, AEBP1, AEBP2, AFAP1, AFAP1L2, AFDN, AFF2, AFF4, AFG2A, AFTPH, AGAP1, AGAP3, AGAP9, AGBL4, AGFG2, AGL, AGO2, AGO4, AGPAT1,
AGPAT3, AGPAT4, AGPAT5, AGRN, AGTPBP1, AGTR1, AGTRAP, AGXT, AHCYL1, AHCYL2, AHDC1, AHNAK2, AHRR, AHSA1, AHSG, AIDA, AIF1L, AIFM1, AIFM2, AIFM3, AIM2, AJAP1, AK2, AK4, AK5,
AK8, AK9, AKAIN1, AKAP1, AKAP10, AKAP11, AKAP12, AKAP13, AKAP6, AKAP7, AKAP8, AKAP8L, AKAP9, AKIRIN2, AKNA, AKR1B1, AKR1B10, AKR1C3, AKR7A2, AKT3, ALAD, ALCAM, ALDH18A1, ALDH1L1, ALDH2,
ALDH4A1, ALDH5A1, ALDH6A1, ALDH7A1, ALDH9A1, ALDOC, ALG1, ALG10B, ALG3, ALG6, ALK, ALKBH4, ALKBH5, ALKBH8, ALLC, ALMS1, ALOX12B, ALOX15, ALOX5, ALOXE3, ALPK1, ALPK3, ALPL, ALX1, ALX3,
ALX4, AMBRA1, AMER2, AMER3, AMH, AMIGO1, AMMECR1, AMN1, AMOT, AMOTL1, AMOTL2, AMPD2, AMPD3, AMPH, AMT, AMY2B, AMZ1, AMZ2, ANAPC10, ANAPC11, ANAPC15, ANAPC2, ANAPC4, ANAPC5, ANGEL1,
ANGEL2, ANGPT2, ANGPTL5, ANK1, ANK2, ANK3, ANKDD1A, ANKFN1, ANKFY1, ANKH, ANKHD1, ANKIB1, ANKLE2, ANKMY1, ANKMY2, ANKRD12, ANKRD13D, ANKRD17, ANKRD24, ANKRD26, ANKRD28, ANKRD34A, ANKRD34B, ANKRD35, ANKRD36B,
ANKRD37, ANKRD42, ANKRD44, ANKRD45, ANKRD50, ANKRD53, ANKRD54, ANKRD6, ANKRD7, ANKS1B, ANKS3, ANKS6, ANO10, ANO3, ANO4, ANO8, ANOS1, ANP32A, ANP32E, ANTXR1, ANTXR2, ANXA2, ANXA6, AOPEP, AP1AR,
AP1B1, AP1G1, AP1S1, AP1S2, AP1S3, AP2A2, AP2B1, AP3B2, AP3D1, AP3M2, AP3S1, AP3S2, AP4B1, AP4M1, AP4S1, AP5B1, AP5M1, AP5Z1, APAF1, APBA1, APBA2, APBA3, APBB1, APBB2, APBB3,
APEX1, APH1A, APH1B, API5, APLN, APLNR, APLP1, APLP2, APOA1, APOA4, APOBEC3A_B, APOBEC3H, APOD, APOE, APOL2, APOLD1, APOO, APP, APTX, AQP11, AQR, ARAP1, ARAP2, ARAP3, ARB2A,
ARCN1, AREG, AREL1, ARF1, ARF3, ARF4, ARF5, ARF6, ARFGAP1, ARFGAP2, ARFGEF1, ARFGEF2, ARFGEF3, ARFIP1, ARFRP1, ARG2, ARHGAP17, ARHGAP19, ARHGAP20, ARHGAP21, ARHGAP22, ARHGAP23, ARHGAP24, ARHGAP26, ARHGAP28,
ARHGAP29, ARHGAP31, ARHGAP32, ARHGAP33, ARHGAP35, ARHGAP36, ARHGAP39, ARHGAP44, ARHGAP45, ARHGAP5, ARHGAP9, ARHGDIA, ARHGDIB, ARHGDIG, ARHGEF10, ARHGEF10L, ARHGEF11, ARHGEF12, ARHGEF15, ARHGEF17, ARHGEF18, ARHGEF2, ARHGEF25, ARHGEF26, ARHGEF28,
ARHGEF3, ARHGEF33, ARHGEF4, ARHGEF6, ARHGEF7, ARHGEF9, ARID1A, ARID1B, ARID2, ARID3B, ARID4B, ARIH1, ARIH2, ARK2C, ARL10, ARL13B, ARL16, ARL17B, ARL2, ARL2BP, ARL3, ARL4A, ARL4C, ARL4D, ARL5A,
ARL6IP4, ARL6IP5, ARL6IP6, ARL8A, ARL8B, ARMC2, ARMC3, ARMC6, ARMC8, ARMC9, ARMCX2, ARMCX3, ARMCX4, ARMCX5-GPRASP2, ARNT2, ARPC2, ARPC3, ARPC4-TTLL3, ARPC5L, ARPIN-AP3S2, ARPP19, ARPP21, ARRB1, ARRB2, ARRDC2,
ARRDC3, ARSF, ARSG, ARSK, ART4, ARTN, ARV1, ASAH1, ASAH2B, ASAP1, ASAP2, ASAP3, ASB1, ASB12, ASB16, ASB6, ASB7, ASB8, ASB9, ASCC1, ASCL1, ASF1A, ASH1L, ASH2L, ASIC1,
ASIC2, ASIC3, ASIC4, ASL, ASMT, ASMTL, ASPA, ASPDH, ASPH, ASPHD1, ASPHD2, ASPM, ASPNAT, ASPSCR1, ASRGL1, ASTE1, ASTN1, ASTN2, ASXL1, ASXL2, ASXL3, ATAD1, ATAD2, ATAD2B, ATAD3A,
ATAD3B, ATAD3C, ATAT1, ATCAY, ATF3, ATF5, ATF7, ATF7IP, ATG101, ATG12, ATG13, ATG14, ATG16L1, ATG16L2, ATG2A, ATG3, ATG4B, ATG4C, ATG5, ATG7, ATG9A, ATIC, ATL1, ATL2, ATL3,
ATM, ATMIN, ATN1, ATOH8, ATOSA, ATOSB, ATP10A, ATP10B, ATP10D, ATP11A, ATP11B, ATP11C, ATP12A, ATP13A1, ATP13A2, ATP13A4, ATP1A2, ATP1A3, ATP1A4, ATP1B2, ATP1B3, ATP2A2, ATP2B1, ATP2B3, ATP2B4,
ATP2C1, ATP2C2, ATP4A, ATP5F1A, ATP5F1B, ATP5F1D, ATP5F1E, ATP5MC1, ATP5MC3, ATP5ME, ATP5MG, ATP5PB, ATP5PD, ATP5PO, ATP6AP1, ATP6AP2, ATP6V0A1, ATP6V0A2, ATP6V0C, ATP6V0D1, ATP6V0E2, ATP6V1A, ATP6V1B2, ATP6V1C1, ATP6V1D,
ATP6V1E1, ATP6V1E2, ATP6V1F, ATP6V1G2, ATP6V1H, ATP7B, ATP8A1, ATP8A2, ATP8B2, ATP8B4, ATP9A, ATP9B, ATPAF1, ATRAID, ATRIP, ATRN, ATRNL1, ATRX, ATXN1, ATXN10, ATXN2L, ATXN3, ATXN7L3, AUP1, AURKAIP1,
AURKC, AUTS2, AVIL, AVPI1, AVPR1B, AVPR2, AXIN2, AZIN1, AZIN2, B3GALNT2, B3GALT2, B3GALT4, B3GALT6, B3GAT1, B3GAT2, B3GAT3, B3GNT2, B3GNT4, B3GNT5, B4GALNT1, B4GALNT4, B4GALT3, B4GALT5, B4GALT6, BAALC,
BABAM1, BACE1, BACH2, BAG3, BAG4, BAG5, BAHCC1, BAHD1, BAIAP2, BAIAP3, BAK1, BAMBI, BANF1, BANK1, BARD1, BARHL1, BASP1, BAX, BAZ2A, BAZ2B, BBIP1, BBOF1, BBOX1, BBS10, BBS12,
BBS7, BBS9, BCAM, BCAN, BCAS1, BCAS2, BCAS3, BCAT1, BCAT2, BCCIP, BCHE, BCKDHB, BCL11A, BCL11B, BCL2L10, BCL2L2, BCL2L2-PABPN1, BCL7A, BCL7B, BCL7C, BCL9, BCL9L, BCLAF1, BCLAF3, BCO2,
BCOR, BCORL1, BCR, BCS1L, BDH2, BDNF, BDP1, BECN1, BEGAIN, BEND6, BEND7, BEST1, BET1, BEX2, BEX3, BEX5, BFSP2, BGN, BICD1, BICD2, BICRA, BICRAL, BID, BIN1, BIRC6,
BLMH, BLOC1S1, BLOC1S3, BLOC1S6, BLTP1, BLTP2, BLTP3B, BLVRA, BLVRB, BMAL1, BMAL2, BMP1, BMP10, BMP2K, BMP7, BMP8B, BMPER, BMPR1B, BMPR2, BNIP2, BNIP3, BNIP3L, BOC, BOD1L1, BOLA1,
BOLA2B, BOLL, BOP1, BORCS5, BORCS8, BPIFB2, BPIFB3, BPIFB4, BPTF, BRAF, BRCC3, BRD1, BRD10, BRD7, BRD8, BRD9, BRDT, BRF1, BRF2, BRICD5, BRINP1, BRINP2, BRINP3, BRIX1, BRK1,
BROX, BRPF3, BRSK1, BRSK2, BSCL2, BSDC1, BSN, BTBD1, BTBD10, BTBD2, BTBD3, BTBD7, BTBD8, BTBD9, BTN2A1, BTN2A2, BTN3A1, BTRC, BUB1B, BUB1B-PAK6, BUB3, BUD13, BUD23, BZW1, C1D,
C1GALT1C1, C1QB, C1QC, C1QTNF2, C1QTNF3, C1QTNF4, C1QTNF5, C1QTNF8, C1QTNF9, C1QTNF9B, C2CD2, C2CD2L, C2CD3, C2CD4C, C2CD5, C4A, C5AR1, C5AR2, CA10, CA14, CA4, CA8, CAAP1, CAB39, CABCOCO1,
CABIN1, CABLES1, CABP1, CABP7, CABS1, CABYR, CACFD1, CACHD1, CACNA1A, CACNA1B, CACNA1C, CACNA1E, CACNA1G, CACNA2D1, CACNA2D2, CACNA2D3, CACNB1, CACNB2, CACNB3, CACNB4, CACNG2, CACNG3, CACNG4, CACNG5, CACNG7,
CACNG8, CACYBP, CADM1, CADM2, CADM3, CADM4, CADPS, CADPS2, CALB1, CALB2, CALCB, CALCOCO1, CALCOCO2, CALCR, CALCRL, CALD1, CALHM1, CALHM2, CALM1, CALM2, CALM3, CALN1, CALR, CALU, CALY,
CAMK2A, CAMK2B, CAMK2D, CAMK2G, CAMK2N2, CAMK4, CAMKK1, CAMKK2, CAMKMT, CAMKV, CAMLG, CAMSAP1, CAMSAP2, CAMSAP3, CAMTA1, CAMTA2, CAND1, CAND2, CANT1, CANX, CAP1, CAPN10, CAPN11, CAPN12, CAPN15,
CAPN5, CAPRIN2, CAPZA2, CAPZB, CARD16, CARD8, CARHSP1, CARM1, CARMIL3, CARNMT1, CARNS1, CARS1, CARTPT, CASD1, CASK, CASKIN1, CASKIN2, CASP10, CASP14, CASP2, CASQ2, CASR, CATIP, CATSPER2, CATSPER3,
CATSPERQ, CAV1, CBARP, CBFA2T2, CBFA2T3, CBFB, CBLN1, CBLN2, CBLN4, CBR1, CBR3, CBX1, CBX3, CBX4, CBY1, CC2D1A, CC2D1B, CC2D2A, CC2D2B, CCAR1, CCAR2, CCBE1, CCDC102A, CCDC106, CCDC116,
CCDC117, CCDC120, CCDC126, CCDC136, CCDC14, CCDC159, CCDC167, CCDC172, CCDC174, CCDC180, CCDC184, CCDC191, CCDC3, CCDC32, CCDC33, CCDC34, CCDC40, CCDC42, CCDC57, CCDC62, CCDC63, CCDC66, CCDC77, CCDC78, CCDC8,
CCDC80, CCDC82, CCDC85A, CCDC88A, CCDC88B, CCDC89, CCDC92, CCKAR, CCKBR, CCL1, CCL13, CCL15, CCL3L1, CCL4L2, CCL5, CCM2, CCN3, CCN5, CCNA1, CCNA2, CCNB1IP1, CCNB2, CCND1, CCNDBP1, CCNG1,
CCNG2, CCNH, CCNI, CCNI2, CCNJ, CCNJL, CCNK, CCNL1, CCNL2, CCNO, CCNT2, CCNY, CCP110, CCPG1, CCR7, CCRL2, CCS, CCSAP, CCSER2, CCT2, CCT3, CCT4, CCT5, CCT6A, CCT7,
CCT8, CCT8L2, CCZ1B, CD163L1, CD164, CD200, CD226, CD248, CD2BP2, CD320, CD4, CD47, CD55, CD80, CD81, CD83, CD84, CD86, CD99, CD99L2, CDADC1, CDC14A, CDC16, CDC23, CDC25B,
CDC26, CDC34, CDC40, CDC42, CDC42BPA, CDC42EP2, CDC42EP3, CDC42EP4, CDC42SE2, CDC45, CDC50A, CDC5L, CDC6, CDCA3, CDCP2, CDH11, CDH12, CDH13, CDH15, CDH17, CDH18, CDH2, CDH22, CDH23, CDH4,
CDH5, CDH6, CDH8, CDHR1, CDIP1, CDK10, CDK11B, CDK12, CDK13, CDK14, CDK15, CDK16, CDK17, CDK18, CDK19, CDK2AP2, CDK3, CDK5, CDK5R1, CDK5R2, CDK5RAP2, CDK5RAP3, CDK6, CDKL1, CDKL2,
CDKN2C, CDO1, CDON, CDR2, CDR2L, CDS2, CDT1, CEBPD, CEBPE, CECR2, CELA1, CELF1, CELF2, CELF3, CELF4, CELF5, CELF6, CELSR2, CELSR3, CEMIP, CEMIP2, CEMP1, CENATAC, CEND1, CENPK,
CENPM, CENPN, CENPT, CEP104, CEP120, CEP126, CEP131, CEP135, CEP152, CEP162, CEP164, CEP170, CEP170B, CEP19, CEP192, CEP290, CEP295, CEP43, CEP44, CEP72, CEP76, CEP89, CEP95, CERCAM, CERK,
CERKL, CERS1, CES1, CES2, CES4A, CES5A, CETN2, CFAP184, CFAP20, CFAP206, CFAP221, CFAP263, CFAP299, CFAP300, CFAP47, CFAP52, CFAP61, CFAP65, CFAP69, CFAP74, CFAP91, CFAP97, CFC1, CFDP1, CFH,
CFLAR, CGAS, CGB3, CGB5, CGB8, CGN, CGNL1, CGREF1, CGRRF1, CHAC2, CHAD, CHADL, CHAF1A, CHAMP1, CHCHD10, CHCHD2, CHCHD7, CHD1, CHD1L, CHD6, CHD7, CHD8, CHD9, CHEK1, CHGA,
CHGB, CHI3L1, CHI3L2, CHIC1, CHIC2, CHID1, CHKB, CHL1, CHML, CHMP2B, CHMP4B, CHMP5, CHN1, CHODL, CHORDC1, CHP2, CHPF, CHPF2, CHPT1, CHRDL1, CHRFAM7A, CHRM1, CHRM2, CHRM3, CHRM4,
CHRM5, CHRNA2, CHRNA3, CHRNA4, CHRNA6, CHRNB2, CHRNB3, CHST1, CHST10, CHST11, CHST12, CHST15, CHST2, CHST3, CHST4, CHST5, CHST7, CHST8, CHSY1, CHTF18, CHTOP, CHURC1, CIAO2A, CIAO3, CIAPIN1,
CIART, CIB1, CIB2, CIBAR1, CIC, CIDEA, CIDEC, CILP2, CIMAP1C, CIMAP3, CIMIP2A, CIMIP2B, CIMIP4, CINP, CIP2A, CIPC, CIRBP, CISD1, CISD3, CITED1, CKB, CKM, CKMT1A, CKMT1B, CKMT2,
CKS1B, CLASP1, CLASP2, CLBA1, CLCA2, CLCA4, CLCC1, CLCN4, CLCN6, CLCN7, CLDN12, CLDN17, CLDN2, CLDN4, CLDN5, CLDN9, CLDND1, CLEC10A, CLEC14A, CLEC16A, CLEC18A, CLEC18B, CLEC1A, CLEC4M, CLIC3,
CLIC6, CLIP2, CLIP3, CLIP4, CLMN, CLN3, CLN5, CLNK, CLNS1A, CLOCK, CLPTM1, CLPX, CLSTN1, CLSTN2, CLSTN3, CLTA, CLTCL1, CLU, CLUH, CLUL1, CLVS1, CLVS2, CLXN, CLYBL, CMC4,
CMIP, CMKLR2, CMPK1, CMSS1, CMTM3, CMTM5, CMTM8, CMTR1, CNBP, CNDP1, CNDP2, CNEP1R1, CNGA4, CNIH4, CNKSR2, CNKSR3, CNMD, CNN1, CNN3, CNNM1, CNNM3, CNNM4, CNOT1, CNOT11, CNOT12,
CNOT3, CNOT6, CNOT8, CNOT9, CNPY3, CNPY4, CNRIP1, CNST, CNTF, CNTFR, CNTN1, CNTN2, CNTN3, CNTN5, CNTN6, CNTNAP2, CNTNAP3, CNTNAP4, CNTNAP5, CNTROB, COA4, COBL, COBLL1, COG1, COG3,
COG4, COG5, COG6, COG7, COIL, COL1A1, COL20A1, COL21A1, COL22A1, COL23A1, COL24A1, COL27A1, COL4A1, COL5A2, COL9A1, COL9A2, COLEC11, COLEC12, COLGALT2, COMMD1, COMMD2, COMMD5, COMMD6, COMMD7, COMMD9,
COMT, COMTD1, COPB1, COPE, COPG1, COPG2, COPS2, COPS3, COPS4, COPS5, COPS8, COPZ1, COQ10A, COQ10B, COQ3, COQ5, COQ6, COQ7, CORIN, CORO1A, CORO1B, CORO2B, CORO7-PAM16, CORT, COTL1,
COX10, COX11, COX14, COX17, COX18, COX20, COX4I1, COX5A, COX6A1, COX6A2, COX6B1, COX6C, COX7A2, COX7B2, COXFA4, CPA2, CPA5, CPA6, CPAMD8, CPE, CPEB1, CPEB3, CPEB4, CPED1, CPLANE1,
CPLX1, CPLX2, CPLX3, CPLX4, CPNE1, CPNE2, CPNE3, CPNE4, CPNE5, CPNE6, CPNE7, CPNE8, CPNE9, CPOX, CPSF2, CPSF3, CPSF7, CPT1C, CPXM1, CPXM2, CRABP1, CRABP2, CRACD, CRACR2A, CRADD,
CRAMP1, CRB1, CRB2, CRBN, CRCP, CREB3L2, CREB3L3, CREB3L4, CREBBP, CREBL2, CREBZF, CREG2, CRELD1, CRELD2, CREM, CRH, CRHBP, CRHR1, CRHR2, CRIM1, CRIPT, CRIPTO, CRMP1, CROT, CRTAC1,
CRTAP, CRTC2, CRTC3, CRY1, CRY2, CRYBG3, CRYL1, CRYM, CRYZ, CRYZL1, CS, CSAD, CSDC2, CSDE1, CSE1L, CSF1R, CSGALNACT1, CSK, CSKMT, CSMD1, CSMD2, CSMD3, CSNK1A1, CSNK1D, CSNK1G1,
CSNK1G3, CSNK2B, CSPG5, CSPP1, CSRNP2, CSRNP3, CSRP1, CST3, CST9L, CSTF2T, CTBP1, CTBP2, CTBS, CTC1, CTCF, CTDNEP1, CTDSPL, CTDSPL2, CTF1, CTIF, CTNNA1, CTNNA2, CTNNAL1, CTNNB1, CTNNBIP1,
CTNND1, CTNND2, CTSA, CTSB, CTSC, CTSE, CTSF, CTSV, CTTNBP2NL, CTU1, CTU2, CTXN1, CTXN2, CTXN3, CUL2, CUL3, CUL4B, CUL9, CUX1, CUX2, CUZD1, CWC15, CWC22, CWF19L1, CX3CL1,
CX3CR1, CXCL11, CXCL12, CXCR2, CXCR3, CXCR4, CXXC1, CYB561, CYB561A3, CYB561D1, CYB5D1, CYB5D2, CYB5R5, CYBA, CYBB, CYBC1, CYBRD1, CYCS, CYFIP2, CYGB, CYLD, CYP11A1, CYP17A1, CYP1A1, CYP26B1,
CYP27A1, CYP2E1, CYP2J2, CYP2U1, CYP46A1, CYP4F11, CYP4X1, CYP51A1, CYP7B1, CYRIA, CYRIB, CYSTM1, CYTH1, CYTH2, CYTH3, CYTH4, CYYR1, CZIB, D2HGDH, DAAM1, DAAM2, DAB2IP, DACH2, DAD1, DAGLA,
DALRD3, DAND5, DAO, DAOA, DAPK1, DAPK3, DAPL1, DAZAP2, DBF4, DBH, DBI, DBN1, DBNDD1, DBNDD2, DBNL, DBR1, DCAF1, DCAF11, DCAF12, DCAF12L1, DCAF12L2, DCAF13, DCAF17, DCAF4, DCAF5,
DCAF8, DCAKD, DCBLD1, DCDC1, DCDC2, DCHS1, DCHS2, DCLK1, DCLK2, DCLK3, DCP1A, DCTN1, DCTN3, DCTN4, DCTN6, DCUN1D1, DCUN1D4, DCX, DDAH1, DDAH2, DDB1, DDB2, DDHD1, DDHD2, DDI2,
DDIT4, DDIT4L, DDN, DDO, DDOST, DDR1, DDRGK1, DDTL, DDX1, DDX10, DDX17, DDX18, DDX19A, DDX19B, DDX23, DDX25, DDX27, DDX28, DDX3Y, DDX41, DDX46, DDX47, DDX5, DDX51, DDX56,
DDX59, DDX60, DEAF1, DECR1, DEDD2, DEF8, DEFA6, DEFB4A, DEFB4B, DEK, DELE1, DENND11, DENND1A, DENND1B, DENND2A, DENND2B, DENND3, DENND4A, DENND4B, DENND5A, DENND5B, DEPDC4, DEPDC5, DEPP1, DEPTOR,
DERL2, DESI2, DFFB, DGAT1, DGCR2, DGCR6L, DGCR8, DGKA, DGKB, DGKD, DGKG, DGKH, DGKZ, DGLUCY, DGUOK, DHCR24, DHCR7, DHDDS, DHFR2, DHH, DHPS, DHRS1, DHRS11, DHRS9, DHRSX,
DHTKD1, DHX16, DHX29, DHX30, DHX32, DHX33, DHX35, DHX36, DHX37, DHX38, DHX40, DHX57, DHX9, DIAPH1, DICER1, DIDO1, DIMT1, DIP2B, DIPK1B, DIPK2A, DIRAS1, DIRAS2, DIS3, DIS3L, DIS3L2,
DISC1, DISP2, DISP3, DIXDC1, DKK1, DKK2, DKK3, DLC1, DLG1, DLG5, DLGAP1, DLGAP2, DLGAP3, DLGAP4, DLK2, DLL3, DLL4, DLST, DLX1, DLX2, DLX5, DMAC2L, DMAP1, DMBT1, DMD,
DMPK, DMRT1, DMRTC2, DMTF1, DMTN, DMWD, DMXL2, DNAAF1, DNAAF11, DNAAF19, DNAAF3, DNAAF4, DNAAF5, DNAAF6, DNAH1, DNAH10, DNAH2, DNAH5, DNAH6, DNAH7, DNAH9, DNAI2, DNAI3, DNAJA1, DNAJA2,
DNAJA3, DNAJA4, DNAJB1, DNAJB2, DNAJB5, DNAJB7, DNAJB9, DNAJC1, DNAJC10, DNAJC11, DNAJC13, DNAJC14, DNAJC15, DNAJC16, DNAJC17, DNAJC19, DNAJC21, DNAJC22, DNAJC24, DNAJC27, DNAJC4, DNAJC5, DNAJC6, DNAJC9, DNAL1,
DNALI1, DNASE2, DND1, DNER, DNLZ, DNM1, DNM1L, DNM2, DNM3, DNMBP, DNMT3B, DNTTIP2, DOC2A, DOCK10, DOCK11, DOCK3, DOCK4, DOCK5, DOCK6, DOCK7, DOCK8, DOCK9, DOK1, DOK2, DOK5,
DOK6, DOK7, DOLK, DOLPP1, DOP1A, DOP1B, DOT1L, DPCD, DPEP3, DPF1, DPF3, DPH1, DPH5, DPH6, DPH7, DPM1, DPM2, DPP10, DPP3, DPP6, DPP7, DPPA2, DPT, DPY19L1, DPY19L3,
DPYSL2, DPYSL3, DPYSL4, DPYSL5, DRAM2, DRAXIN, DRC1, DRC10, DRC11, DRC3, DRC4, DRC8, DRD1, DRD2, DRD3, DRD4, DRD5, DROSHA, DRP2, DSCAM, DSCAML1, DSCC1, DSEL, DST, DSTN,
DSTYK, DTD1, DTHD1, DTNA, DTNB, DTNBP1, DTWD1, DTX1, DTX2, DTX3, DTX4, DTYMK, DUOXA1, DUS1L, DUS4L, DUSP10, DUSP11, DUSP12, DUSP15, DUSP16, DUSP18, DUSP22, DUSP28, DUSP7, DUSP8,
DUT, DVL3, DYM, DYNC1H1, DYNC1I1, DYNC1I2, DYNC1LI1, DYNC2H1, DYNC2I2, DYNC2LI1, DYNLT1, DYNLT3, DYRK1A, DYRK2, DYRK3, DYRK4, DZANK1, DZIP1, DZIP1L, DZIP3, E2F2, E2F6, EAF1, EAPP, EARS2,
EBAG9, EBF2, EBF4, EBPL, ECD, ECE1, ECEL1, ECH1, ECHDC1, ECHDC2, ECHS1, ECI2, ECPAS, ECRG4, ECSCR, ECT2L, EDA2R, EDEM3, EDIL3, EDNRA, EDNRB, EED, EEF1A2, EEF1AKMT1, EEF1AKMT4-ECE2,
EEF1B2, EEF1D, EEF1E1, EEF2, EEPD1, EFCAB11, EFCAB12, EFCAB14, EFCAB3, EFCAB5, EFCAB6, EFCAB7, EFCC1, EFEMP2, EFHC1, EFL1, EFNA2, EFNA3, EFNA5, EFNB1, EFNB2, EFNB3, EFR3B, EFS, EFTUD2,
EGFL6, EGFL7, EGFL8, EGLN1, EGLN2, EGR2, EGR3, EHBP1, EHD1, EHD2, EHD3, EHD4, EHMT1, EIF1, EIF1AX, EIF1B, EIF2A, EIF2AK1, EIF2AK2, EIF2AK3, EIF2AK4, EIF2B1, EIF2B2, EIF2B5, EIF2S3,
EIF3B, EIF3C, EIF3D, EIF3E, EIF3F, EIF3G, EIF3I, EIF3J, EIF3K, EIF3L, EIF3M, EIF4A2, EIF4A3, EIF4B, EIF4E, EIF4E3, EIF4EBP1, EIF4ENIF1, EIF4G1, EIF4H, EIF5, EIF5A2, EIF5AL1, EIF5B, EIPR1,
ELAC2, ELAPOR1, ELAPOR2, ELAVL2, ELAVL3, ELAVL4, ELFN2, ELL, ELMO1, ELMO2, ELMO3, ELMOD1, ELMOD3, ELOA, ELOVL2, ELOVL4, ELOVL5, ELOVL7, ELP3, ELP4, ELP5, EMC1, EMC10, EMC3, EMC4,
EMC7, EMID1, EMILIN1, EML1, EML2, EML4, EML5, EMSY, EMX1, EMX2, EN2, ENC1, ENDOD1, ENDOG, ENDOU, ENDOV, ENKUR, ENO1, ENO2, ENOPH1, ENOX2, ENPP2, ENPP4, ENPP6, ENSA,
ENTHD1, ENTPD1, ENTPD2, ENTPD3, ENTPD4, ENTPD5, ENTPD6, ENTPD7, ENTREP1, ENTREP2, ENTREP3, ENY2, EOGT, EOMES, EP400, EPB41, EPB41L1, EPB41L2, EPB41L3, EPB41L5, EPC1, EPC2, EPG5, EPHA1, EPHA10,
EPHA4, EPHA5, EPHA7, EPHA8, EPHB1, EPHB2, EPHB6, EPHX1, EPHX3, EPHX4, EPM2AIP1, EPN1, EPN2, EPOR, EPPIN, EPPIN-WFDC6, EPRS1, EPS15L1, EPS8, EPS8L2, EPX, ERAL1, ERAP1, ERAS, ERBB2,
ERBB3, ERBB4, ERBIN, ERC1, ERC2, ERCC1, ERCC4, ERCC6L2, ERG28, ERGIC1, ERGIC3, ERI2, ERI3, ERICH3, ERLEC1, ERLIN1, ERLIN2, ERLN, ERMARD, ERMN, ERMP1, ERN1, ERO1B, ERP29, ERP44,
ESCO1, ESD, ESM1, ESPNL, ESRRG, ESX1, ESYT1, ESYT2, ESYT3, ETF1, ETFB, ETFBKMT, ETNK1, ETNPPL, ETS2, ETV1, ETV3, ETV3L, ETV4, ETV7, EVA1C, EVC, EVI2A, EVI5, EVI5L,
EVL, EVPL, EWSR1, EXD1, EXD2, EXD3, EXOC2, EXOC3, EXOC4, EXOC5, EXOC6, EXOC6B, EXOC7, EXOG, EXOSC1, EXOSC3, EXOSC7, EXPH5, EXT1, EXT2, EXTL2, EXTL3, EYA2, EYA3, EYA4,
EZH1, EZH2, F11R, F13A1, F8, F8A1, F8A2, F8A3, FA2H, FAABTP, FAAP100, FAAP20, FABP3, FABP6, FABP7, FADS2, FADS6, FAF1, FAF2, FAIM, FAIM2, FAM107A, FAM110A, FAM110B, FAM111A,
FAM120A, FAM120B, FAM120C, FAM131B, FAM133B, FAM13A, FAM149B1, FAM156A, FAM156B, FAM161A, FAM162A, FAM163A, FAM168A, FAM168B, FAM169A, FAM170A, FAM170B, FAM171A1, FAM171B, FAM174A, FAM174B, FAM181A, FAM184A, FAM185A, FAM186B,
FAM187B, FAM193B, FAM20A, FAM20B, FAM20C, FAM217B, FAM234A, FAM234B, FAM241A, FAM32A, FAM3A, FAM3C, FAM47E-STBD1, FAM53B, FAM53C, FAM76B, FAM81A, FAM81B, FAM89B, FAM8A1, FAN1, FANCB, FANCF, FANCI, FANCL,
FANCM, FARP1, FARP2, FARS2, FARSB, FASN, FASTK, FASTKD1, FASTKD2, FASTKD3, FASTKD4, FASTKD5, FAT2, FAT3, FAT4, FAXC, FAXDC2, FBF1, FBH1, FBLIM1, FBLN1, FBLN7, FBN3, FBRSL1, FBXL15,
FBXL16, FBXL17, FBXL2, FBXL4, FBXL5, FBXL7, FBXO11, FBXO15, FBXO2, FBXO21, FBXO22, FBXO25, FBXO28, FBXO3, FBXO33, FBXO39, FBXO4, FBXO40, FBXO41, FBXO42, FBXO44, FBXO8, FBXO9, FBXW11, FBXW12,
FBXW2, FBXW5, FBXW7, FBXW8, FCGRT, FCHO1, FCHO2, FCHSD2, FCSK, FDFT1, FDX2, FDXR, FEM1B, FEM1C, FER, FERMT1, FES, FETUB, FEV, FEZF1, FEZF2, FFAR3, FGA, FGD1, FGD3,
FGD5, FGD6, FGF1, FGF10, FGF11, FGF12, FGF13, FGF14, FGF17, FGF19, FGF20, FGF22, FGF5, FGF7, FGFBP3, FGFR1, FGFR1OP2, FGFR2, FGFR3, FGFRL1, FGGY, FGR, FHDC1, FHIP1B, FHIT,
FIBCD1, FIBIN, FIBP, FICD, FIG4, FIGLA, FILIP1, FIP1L1, FITM2, FIZ1, FKBP10, FKBP15, FKBP1B, FKBP5, FKBP6, FKBP7, FKRP, FKTN, FLACC1, FLAD1, FLII, FLNB, FLRT1, FLRT2, FLRT3,
FLT3LG, FLVCR2, FLYWCH1, FMC1-LUC7L2, FMN1, FMN2, FMNL1, FMNL2, FMNL3, FMO1, FMO3, FMO5, FMOD, FMR1, FN3K, FN3KRP, FNBP1, FNBP1L, FNBP4, FNDC1, FNDC3A, FNDC5, FNDC7, FNDC9, FNIP1,
FNIP2, FOCAD, FOLH1, FOLR2, FOSB, FOXD4L1, FOXE1, FOXG1, FOXJ1, FOXJ3, FOXK1, FOXN4, FOXP2, FOXR1, FOXRED1, FOXRED2, FRA10AC1, FRAS1, FRMD3, FRMD4A, FRMD4B, FRMD5, FRMD6, FRMPD1, FRMPD2,
FRMPD3, FRMPD4, FRS2, FRS3, FRYL, FSCB, FSCN1, FSCN2, FSCN3, FSD1, FSTL1, FSTL4, FSTL5, FTH1, FTL, FTMT, FTO, FTSJ1, FUBP1, FUBP3, FUCA2, FUNDC1, FUNDC2, FUT1, FUT8,
FUT9, FXN, FXR1, FXR2, FXYD1, FXYD6-FXYD2, FYB1, FYB2, FYCO1, FYRD1, FYTTD1, FZD9, FZR1, G2E3, G3BP2, G6PC2, GAB2, GAB3, GABARAP, GABARAPL1, GABARAPL2, GABRA1, GABRA2, GABRA3, GABRA4,
GABRA5, GABRA6, GABRB1, GABRB2, GABRB3, GABRD, GABRE, GABRG1, GABRG2, GABRG3, GABRR1, GAD1, GADD45B, GADD45G, GADL1, GAL3ST3, GAL3ST4, GALC, GALK1, GALM, GALNT10, GALNT11, GALNT15, GALNT17, GALNT18,
GALNT2, GALNT8, GALNT9, GALNTL6, GALP, GALR1, GALR2, GAMT, GAN, GANAB, GAP43, GAPDH, GAPT, GAPVD1, GARIN1A, GARIN1B, GARIN2, GARIN5A, GARNL3, GARRE1, GARS1, GART, GAS2, GAS2L1, GAS7,
GASK1A, GASK1B, GATA2, GATAD1, GATAD2A, GATAD2B, GATC, GATD1, GATD3, GATM, GBA2, GBGT1, GBP4, GBP5, GBX2, GCA, GCAT, GCC1, GCC2, GCH1, GCLC, GCLM, GCM2, GCN1, GCNA,
GCNT2, GCNT3, GCSAML, GDA, GDAP1, GDAP1L1, GDE1, GDF11, GDF5, GDF6, GDI1, GDI2, GDNF, GDPD1, GDPD2, GDPD5, GEMIN2, GEMIN5, GEMIN8, GEN1, GET3, GFAP, GFI1B, GFM2, GFOD1,
GFRA1, GFRA2, GFRA3, GGA1, GGA2, GGA3, GGCX, GGPS1, GGT5, GGTLC1, GH1, GHITM, GHRHR, GHSR, GIGYF2, GIMAP1, GIN1, GINS2, GIPC1, GIT1, GJA1, GJB1, GJB3, GJB6, GJC2,
GJC3, GK, GK2, GK3, GK5, GKN1, GLB1L, GLCE, GLDC, GLE1, GLG1, GLI3, GLIPR1L2, GLIPR2, GLIS2, GLMP, GLO1, GLOD4, GLRA2, GLRA3, GLRB, GLRX, GLS2, GLT1D1, GLTP,
GLUL, GLYAT, GLYR1, GM2A, GMDS, GMEB2, GMFB, GMFG, GMIP, GMNN, GMPPB, GMPR2, GNA12, GNA13, GNA14, GNAI1, GNAI2, GNAL, GNAO1, GNAQ, GNAS, GNAZ, GNB1, GNB1L, GNB3,
GNB4, GNB5, GNE, GNG10, GNG12, GNG13, GNG2, GNG3, GNG4, GNG5, GNG7, GNPAT, GNPDA1, GNPDA2, GNPTAB, GNPTG, GNRH1, GNRHR, GOLGA2, GOLGA4, GOLGA7B, GOLGA8A, GOLGA8B, GOLT1A, GOLT1B,
GON4L, GON7, GOPC, GORASP1, GOT2, GP1BB, GPAM, GPAT2, GPATCH11, GPATCH2L, GPATCH3, GPATCH8, GPBP1, GPC1, GPC2, GPC4, GPC5, GPC6, GPCPD1, GPD1L, GPD2, GPHA2, GPHN, GPHRA, GPIHBP1,
GPKOW, GPM6A, GPM6B, GPNMB, GPR107, GPR108, GPR12, GPR132, GPR139, GPR148, GPR150, GPR153, GPR155, GPR156, GPR158, GPR161, GPR162, GPR17, GPR173, GPR174, GPR176, GPR179, GPR180, GPR183, GPR21,
GPR22, GPR25, GPR26, GPR27, GPR3, GPR34, GPR35, GPR37, GPR37L1, GPR39, GPR4, GPR50, GPR6, GPR61, GPR62, GPR63, GPR65, GPR68, GPR75, GPR75-ASB3, GPR83, GPR84, GPR85, GPR88, GPRASP1
